# ACACA

Organism: Homo sapiens
Source: Harmonizome dataset Pathway Commons Protein-Protein Interactions
Set type: interacting protein
Association: protein-protein associations from low-throughput or high-throughput protein-protein interaction data
Measurement: association by data aggregation

acetyl-CoA carboxylase alpha. Acetyl-CoA carboxylase (ACC) is a complex multifunctional enzyme system. ACC is a biotin-containing enzyme which catalyzes the carboxylation of acetyl-CoA to malonyl-CoA, the rate-limiting step in fatty acid synthesis. There are two ACC forms, alpha and beta, encoded by two different genes. ACC-alpha is highly enriched in lipogenic tissues. The enzyme is under long term control at the transcriptional and translational levels and under short term regulation by the phosphorylation/dephosphorylation of targeted serine residues and by allosteric transformation by citrate or palmitoyl-CoA. Multiple alternatively spliced transcript variants divergent in the 5' sequence and encoding distinct isoforms have been found for this gene. [provided by RefSeq, Jul 2008] (NCBI Entrez Gene Database, 31)

Genes (1629):
HNRNPH2, CBR3, HSPD1, EEF1A1, HNRNPDL, ATP6V1H, MAP3K5, RPA1, HSPB1, BPNT1, STUB1, PPIP5K2, EHHADH, SCRIB, YWHAZ, FUBP1, DUSP15, HSD17B10, PICALM, ULK3, AP2A2, PCCA, ECH1, LDHA, YBX3,
USP36, ITGAL, ZNF740, LGALS1, SMG1, AURKA, HDAC6, KIF5B, GEMIN5, VAPA, MLEC, PRKDC, MKI67, PHGDH, MELK, AMPD1, CACNA1G, MYL12B, KRT75, H1-1, CORO1B, DST, ECPAS, SURF4, SFPQ,
HDAC1, ZNF510, SMARCB1, PRPF6, SBNO2, DNAAF5, MAX, KRT77, BAHCC1, H3C15, FKBP5, SACK1D, SND1, DENND6B, PUF60, GDI2, FBXO6, RPS23, WDR11, HNRNPM, DIRAS2, NUDT1, KARS1, NKRF, H3-4,
KRT9, TRAK1, ARF6, TPI1, RPS6KA2, PRKCB, TUBA1C, DVL2, SLC25A1, NEK9, LARS1, RPL23A, DNAJC10, PI4KA, SACK1G, MOB4, PGD, GABRR1, SNRPE, CDC16, EIF5B, KRT16, ARPC4, DDB1, PIK3R2,
TUBB4B, ACTBL2, SNRNP70, HNRNPR, KRT6C, H2BC5, ACTN4, KTN1, H1-2, PFDN2, CSNK2A2, NAT10, PRKACA, SEC61A1, RASAL2, RNH1, KRT31, DDX19A, RPS14, FEN1, RPLP2, FBL, CALM1, RUVBL2, EIF4B,
TNK1, MAPRE1, SMCHD1, LAMB2, SNRPF, DIMT1, RASSF5, CCT6A, TIAL1, SKA1, NUFIP2, QARS, ADAMTS20, CTTNBP2NL, MYO18A, AP2B1, YBEY, HSP90AB1, ACTB, GPA33, KLF10, DNAJB12, CPSF2, HADHA, FAM199X,
HMGB1, ZNF586, NUDT16L1, MTRF1, ZNF354B, CAPZB, NUP205, TUBB1, HLCS, RPS24, PLS1, TRRAP, HNRNPF, KPNA3, ATP6V1D, H2AC4, COG4, ARRB1, CAND1, NCOR1, CNNM3, GTPBP4, ATG3, MARK4, KRT13,
GSTK1, DDX27, SLC25A6, ZNF106, SNX2, MYH14, KNTC1, PDHB, CTTN, RPL37A, TNRC6B, CCDC22, KRT14, PLEK2, SCO2, IFIT3, WDR77, MAP3K1, SLC3A2, KRT4, LARP1, HSPA7, PRKCD, PADI2, TMPO,
RAB35, STXBP5, LLGL1, PPP4C, RAE1, LIMS2, SNRPA, TRPM1, KBTBD6, DCAF6, FAM110C, MYO6, PARVA, CSNK1E, TUBA1B, AP2A1, VPS26A, ZC3H4, PRKCZ, PABPC1, KRT5, SLC25A10, SAG, H2AC25, MINPP1,
SEC61B, NFIL3, MRGBP, RAP1B, HADHB, GTF3C4, MACF1, ACTG1, PDCD6, ETV3, PDCD10, VCL, HSPA2, SEC13, ESYT2, RPL11, RRM1, COXFA4, TOE1, GALE, YWHAB, CCM2L, PKN1, RANBP6, IKBKE,
CPSF7, LGALS4, GANAB, GOLGA2, EIF3K, SNU13, PCBP2, RHOT2, USP34, GNL3, VSNL1, GRK2, VASP, KALRN, MYC, TUFM, CA9, TPH1, MRPS34, SRSF1, MSN, DDX3X, PDLIM5, ZNF541, LDHB,
H1-5, GSN, RPP30, SMTN, HSPH1, BRCA1, HOXA10, FLNC, ACTC1, HP1BP3, TPP1, STIP1, PRKAB2, ZC3H7B, PPL, PDLIM4, UBA1, H3C2, ZFHX3, RAC2, ELAVL1, UBQLN1, IDS, AIFM1, PPM1A,
CNOT4, COPE, STK3, EIF4A1, DSC1, EIF5A, ARG1, DHX57, DPY30, CUL2, PSMA3, RPS27L, FDFT1, ELMO1, PHKG2, NUAK1, CAP1, KHSRP, MCCC2, TTLL12, RBMXL2, PRMT5, RBBP7, KRT85, STARD10,
DDX21, KEAP1, ANXA11, EXOSC9, EXOC4, MAP1B, PTBP1, IMPDH2, PRKCA, DYNC1H1, PARP1, DAB2, PRPF40A, H2BC18, RAB11FIP5, FRMPD4, RPN1, PLOD2, SF3A3, CSF1, MRPL13, H2AJ, YAF2, RPS19, RANBP2,
YTHDC2, ELP1, HDAC2, STRN, CNTN5, ETV6, PIM1, MRPS6, BROX, DDX51, GPRC5A, KRT6B, PPP2CA, H2AC7, CAD, UBE2N, RAN, MCM4, YWHAQ, SNRPB2, NARS1, INA, EIF3E, ZBTB18, SNRPB,
RAB7A, PSMD3, BACH2, SACK1H, H2AC19, COPS6, FNIP1, CMYA5, PITX2, DIAPH3, ERCC6L, KRT33B, HNRNPAB, TBKBP1, LIMA1, KIF3A, CNN2, RPL10L, ARFGAP1, NUP210, UBE2O, PSMB3, PPP2R1B, BAG2, H2AC20,
SSR1, COASY, KPNA2, BMI1, RAP2B, ERLIN2, EXOSC2, PPP6R3, TLK2, JUN, MZT2A, ABCA1, GPC4, NRDC, H2BC9, NUCLEOLIN, SIRT7, DYNC1LI2, H1-4, GFAP, DACT1, OXSR1, DSP, LUZP1, G6PD,
SPTBN2, PSMC6, TKT, DDX47, AKR1C1, PRKAG1, PLOD1, MAP3K11, PCMT1, CSN2, TAOK1, TFRC, AJAP1, LASP1, GMPPA, SPIN1, RPS20, ATP2A2, POLR2E, ITGA5, ALDH3A2, H2BC21, XYLT1, RPA2, PSD4,
EIF4G1, H2AC14, MYO1F, DLST, DDX17, EIF3H, RNF2, PLA1A, RCN2, MCM3, CAT, SEC24A, RPS15A, GLUD1, AGPAT1, NOP10, MAST4, AZI2, SF1, FARP2, FANCM, STOX2, ARRB2, SRSF3, ESYT1,
MLLT1, MRPS27, FZD10, DCD, SAV1, CACYBP, INPPL1, MYL6, VPS13B, YWHAE, FIG4, ZC3HAV1, CHCHD2, PSMC3, RPS6KA4, ERP44, WDR6, KHNYN, CNOT1, SUPT16H, RBBP4, IARS1, TARS1, KRT24, NONO,
YAE1, LCN12, ZC3H18, ARHGAP32, C8orf33, RPL27, MPP2, ACOT13, RHOT1, ALB, EFTUD2, ATAD3A, MAP1S, CSNK1A1, LOX, HMMR, H2BC14, ABRA, RAB10, CTSA, WRN, RAB5B, SAR1A, RBFA, CALD1,
RPRD2, PSMB2, RBFOX2, EXOSC1, IL1B, CSE1L, MCTP2, PHB1, HECTD1, NCBP1, EEF1G, COPS7A, H2AX, RRP1, KIF20B, ANP32B, LBX2, MRPL14, TMED2, ARFGEF2, THRAP3, CFL1, FLG2, ELL3, USP39,
PCBP1, HAT1, DLD, PRMT1, CSNK2B, ACACB, CLTC, ARHGDIB, RPLP1, RPN2, DNM2, KRT19, STOM, IFIT1, KLC4, NUP155, FN1, BCAP31, ADAM22, IL16, SRP9, CHUK, FZR1, GPC6, IQGAP1,
DDX24, EEF2, ATP5F1A, ITGAV, RAB11B, PRDX6, ALPK3, MATR3, YWHAG, LONP1, FLCN, KIF12, SET, PDXK, H2BC17, ROCK1, AURKB, BPTF, PRKCSH, STON2, IMMT, SMC4, MUC3A, RPS18, EWSR1,
LCP1, CYFIP1, BEND3, ACSS2, LRBA, PLA2G4A, ZNF568, RALY, RPL22, RPS6, TTC9C, PWP1, CELF2, PSMA2, GPN1, POLG, INSM1, FOSL2, CPSF1, CASP3, KRT8, UNC45A, CLSTN1, MRE11, SUCLG1,
CDC26, SRP68, TMOD3, MAPK8, PDIA3, DYNLRB1, SRPK1, AP3S1, RPL8, IFIT1B, PSMA7, ST13, PABPC4, OGT, SPR, AAK1, ZYX, U2SURP, EFHD2, H2BC12L, MVP, SPATA31H1, PPID, NAIP, GEMIN4,
RPL24, WNK2, MCM2, BCAS2, PRDX2, CNOT11, PPA2, APLP1, FNTB, KRT1, H4C6, GAK, PLK1, LRRC59, MYH10, EIF3B, CHD4, XRN2, H2BC13, CENPV, U2AF2, RBM39, NUMA1, HNRNPH1, NAPA,
EIF4H, OSBP, STK25, TIMM50, OPHN1, DHX30, OTUD4, COG1, NAV3, CLEC11A, GART, PSMD4, EPPK1, DYNLL2, TMEM160, RPL35, NHP2, IGF2BP3, MAGI1, PPIB, CAVIN3, ANAPC1, MUC5AC, DSG1, CDC27,
SIK3, EIF3G, HUWE1, PPP2CB, RPL35A, USP9X, RBM14, PDIA4, GRSF1, MCM5, KMT2A, MASTL, NACA, HSP90B1, ARHGAP29, ATP5F1B, PSMD13, DYNC1LI1, AHNAK, ST13P4, SUB1, RPL7A, RAC1, STBD1, DHX58,
VDAC2, RPL36, RPSA, TPR, TUBB3, MRPL12, MYBBP1A, HDLBP, RAF1, DNAJC13, AFDN, PAGR1, ATXN1, SERPINH1, NQO2, SHANK2, PTER, TUBB6, TP53BP1, SIRT1, PSMB4, ATM, SF3B1, GRN, CPNE1,
NSMAF, GTF2I, TFG, PC, RPS21, MARK3, RPL27A, TNIK, SACK1B, SRI, H2BC11, DPM1, THOC6, LRP1B, RPF2, COPS3, TRABD, POLR1A, RASSF2, RPL21, PSMC1, RAD50, MAP7D1, DIAPH1, HSPA8,
FGFR1OP2, EPRS1, RPS3, RPL17, HSP90AA2P, R3HCC1, CYBA, PLRG1, COPA, MARS1, MPP1, TGM3, RCC2, SUCLG2, DYNLL1, PHF6, ENO2, PFN1, NSUN2, KPNB1, MTHFD1, CUL3, NYNRIN, VIM, NPEPPS,
MRPS28, CFAP91, PARVB, DHRS2, NDUFA9, CDC42EP1, DLAT, MDH2, MAPK14, TLN1, RILPL1, EIF3C, FERMT3, RPL10A, HMGB2, STRN4, RIMS2, ANPEP, TMED10, ZC3H15, ZZEF1, CALCOCO2, UBC, SF3B3, TNR,
FLNA, STK4, MZT2B, SERBP1, RSU1, RASSF1, RPL6, DDX1, KRT17, CSNK1D, PRKCI, DDX20, NAPG, RPS9, TUBA3C, ELFN1, ENO1, HSPA1B, RPS29, HSPE1, ANAPC4, POFUT2, HNRNPA3, LIMS1, HLA-B,
PPM1B, TP53I3, SGO2, NIPSNAP2, PPP4R3A, NOP2, CAVIN1, RRP1B, ZNF618, YES1, RCC1, MROH1, RPL10, FAM117B, UBA52, IPO5, HACD3, MTREX, PREX2, ILK, H2AZ1, STRN3, RPS6KA6, PLIN3, QPCTL,
PTCH2, SDHA, CDV3, ERBIN, SNX24, PDAP1, CCT2, RPS25, MDN1, TNFRSF18, SMAP2, PSMD11, GSTP1, HSPA5, SERPINB1, BICRA, CTPS1, PDHA2, CLIC2, PRR11, MTA2, TUBA1A, AIMP1, FANCD2, STAT3,
RBMXL1, CDK3, HNRNPA2B1, RALGAPA1, GPR158, PPP1CA, H1-0, IPO4, RPS4X, RGS3, FLII, PDCD5, ANXA1, ANXA7, RASSF4, RACK1, AKR1B10, ARL2, BTRC, SQSTM1, DARS1, TRA2A, HNRNPK, S100A8, RBM7,
KIDINS220, LYAR, PRKAG2, NDUFS3, PRPF19, USP24, IKBKG, KANK2, GDI1, RPL7, HCFC1, SEC22B, S100A9, PRDX3, NCOR2, PSMA5, CAPRIN1, ARHGAP1, UBB, VCP, GLA, UBTF, NIP7, BAG6, DENND3,
LSM12, SERTAD4, PHKA2, ACTA2, MAP1A, RPL13, TRIM28, EEF1A1P5, CSTB, HSD17B4, MIB1, GRK3, EXOSC4, PLEC, PSMA6, ABCB1, ANP32A, H3-3A, PSMC4, NAP1L1, KCNH2, ARPC3, FAF2, NUP98, PSMA4,
STK38, ST6GALNAC6, CLTCL1, HPRT1, PML, FRMD6, USP48, SHE, H2AZ2, SUZ12, HNRNPA1, CALR, ADNP, MCM6, RPS12, USP9Y, SRSF10, CDCA4, DDX6, PSMB1, STRIP2, NOMO2, POLR2C, PRPF4, DDX19B,
AP4B1, SSR4, DYNC1I2, CCT3, CPSF6, SLC25A3, PRPF8, LYZ, ASAH1, SGPL1, RAB5C, SPTBN1, GYS1, FBXO22, SSB, GSK3A, COA6, ATP5PO, FLOT2, DHX9, LPCAT1, TNPO1, MYL6B, SNX22, HNRNPA0,
RPLP0, TAF15, SQOR, NXF1, EIF2S3, NDUFV2, SF3B4, MOV10, TAGLN2, RIOK2, UNG, MAP3K7, ANAPC5, SMC6, C1QBP, FUS, MAGEB10, RANGAP1, ARID5B, OBSCN, SKA2, MVB12A, COBLL1, ELOB, IPO7,
LGALS3BP, KIF2C, PCNA, NUP88, ZC3HAV1L, CKAP5, XRCC5, GLMN, FOXC2, ALDH1B1, NAA15, RPL28, COPZ1, PRG4, LARP4B, WNK1, DDOST, VAC14, PRKAR1B, PSMD12, CTTNBP2, ATP1A2, TENM2, EEF1D, EHD1,
SIKE1, TFAM, CLTA, DHX15, PRKAA1, TUBB2A, NEB, SRRM2, DTYMK, MSH6, PRH2, AIFM2, RASSF3, NTPCR, NECAP2, HAUS5, NCKAP1, COPS2, LSM2, KIAA0319, WDR5, POLR1G, MCCC1, ATP5F1C, SF3B2,
RFC5, SRSF7, MCC, RARS1, CBX3, RRBP1, OLA1, PIGK, TDG, JUP, SNRPA1, KRT10, H2AC13, PFKM, SYNCRIP, MPRIP, CYP2U1, PSME3, NEDD4, CAPG, DDR1, CBL, H2AC21, PFKFB2, CEP170,
PER1, IGF2BP1, CAMK2G, DGKH, TK1, HOXB5, RRS1, CLNS1A, NPC1L1, LTN1, COMT, MYO1B, GAR1, GRWD1, STRAP, PSMG1, RTRAF, HACL2, TRAFD1, DNAH3, CUL4A, IGF2BP2, HNRNPL, CRY1, GOLGB1,
DCTN2, ATXN2L, CTBP1, GSTO1, AHNAK2, UPF1, EPM2AIP1, RPL26L1, PPIA, VPS28, RPL12, GABARAPL2, EPB41L2, SLC25A5, CDC42, SDHB, POLR2B, AHCYL2, ZRANB2, RPL15, ANXA2, YWHAH, WNK3, STX4, SRP14,
COPG2, PAICS, MYL4, CAMK2D, RCBTB1, MYO1C, SETX, SACS, RPL13A, FAM110B, H1-10, LAMA3, EPS15, DGKE, PRRC2A, CPNE8, SUPT5H, PPP2R3B, GNE, IRS4, EIF3F, HRNR, CSMD2, YME1L1, YBX1,
DMD, TGM2, GAPDH, RPS6KA3, EPC1, DRG1, CES2, CHGB, HIRA, AGR2, COPB1, RPL7L1, VKORC1, DNAJB1, RAB3GAP2, MAPK3, SEC23B, S100A7, EIF5, RUNX2, ARHGEF1, SPTAN1, DSTN, EP400, SHC1,
AARS1, CAPZA1, MARK2, PCCB, GFPT1, RBM10, C4A, FASN, CCT4, UBE2L3, TECR, XPOT, XPO1, MFHAS1, C18orf32, IQGAP2, G3BP1, CACNA1C, DNAAF4, EEF1B2, POLR3A, CDC5L, AP1B1, DGKZ, PRPS2,
CHMP2A, PSMC5, TPM3, NUDT21, PIP4K2C, UBASH3B, NDUFA2, KRT80, RPS11, COPS5, WBP2, PSMC2, KRT32, SNRNP200, FTSJ3, SMARCA5, SDF4, TSR2, SEC11C, H2AC1, SUGP2, XRCC6, CCT7, HCFC2, UBXN1,
SLK, PRSS1, VPS35, SPIRE1, RPL5, AHCYL1, SRSF5, CD9, PKM, CSNK2A1, WIPF1, HNRNPD, BRIX1, POTEKP, PFKP, PRDX4, MAP7, RPL29, TMED9, BACH1, SRP72, BRCC3, RO60, C11orf58, RFX7,
ABCE1, TMPRSS11A, RBM25, CBFB, PLCD3, ARR3, RPS17, COPG1, MED12L, CHAF1B, HSP90AA1, SNRPC, DIP2B, SYK, TCP1, ATG4B, KCTD3, PA2G4, ACTN1, IFIT2, SAMD9L, SNAP23, BUB1, MYO1D, TUBA4A,
PRKAB1, PELP1, LGALS7B, APOBEC3C, BRD10, PSMD1, PFKL, MAGED1, MRTO4, PTGES3, KRT2, SEC16A, KRT6A, DGAT2L7P, BCKDHA, PHKA1, GMPS, RPS8, HSPA1L, FER, PPP2R2B, SNRPG, AGK, RPS28, RSL1D1,
RPL23, ZNF703, CTR9, TCOF1, FLNB, MRPS23, FBXW11, RPS16, AKAP8L, SH3RF1, RPL14, PDIA6, NIPSNAP1, EIF3A, RPL31, HK1, EPB41, USP15, HSPA4, QKI, CBS, EIF3I, CKB, CEP55, DBR1,
NDUFA5, STXBP3, PSMB5, IKBKB, CIAO1, NOP58, NOLC1, BMP2K, RUVBL1, H2AC12, CDIPT, FAM120A, CKAP4, GCN1, KRT7, CLN6, MAPK1, NPM1, DAZAP1, EZR, RBM28, XPO7, H2BC15, YTHDF2, ATP6V1B2,
EEF2K, SF3A1, TKFC, XKRX, ACTR3, ATAD3C, HNRNPU, MYH9, GSK3B, ALDOA, TTN, PRDX1, PCBD1, SGTA, SNRPD1, LGMN, PAFAH1B2, DUT, SYNE1, GLRX3, CORO1C, UNC80, PSMG2, RPS5, RUNX1,
DNAH8, POLR1E, PNKD, TXN, SIPA1L3, DDX18, TBK1, ABCF1, U2AF1, KRT81, ARF1, CCT5, FLOT1, PALD1, TBC1D15, RPS27, TRAP1, TIA1, PGK1, STK10, H2AC6, SKA3, RPS6KA1, RBM12, STK38L,
HSDL2, CDK5RAP2, IQGAP3, CLTB, SIPA1, CAPZA2, TOP1, ATG7, ARCN1, TNS2, MCF2L2, KRT18, KRT71, LAP3, EIF3D, SEPTIN2, PDS5B, DGKG, COPS7B, ITGB1, HSPG2, RPL19, SSBP1, UQCRFS1, RPS15,
PPP1CC, NPR1, ILF3, SNRPD3, EIF3L, RPS10, RPS7, ABCD3, FANCI, MIDEAS, HSPA6, ARPC5, SEC24B, BABAM2, HSPA9, SEC23A, PYGB, ACLY, HNRNPH3, DKC1, IDI1, MIF, AIMP2, XPO5, H2BC7,
WDFY3, CDC37, TALDO1, MX1, CROCC, NDUFS1, TANK, TTC39B, PRKAA2, AP2M1, ALYREF, STAU1, CNN3, RTCB, NADSYN1, RNMT, KCNG3, SRSF9, KRT15, MYH11, TNK2, GABARAP, TRABD2A, COPB2, UBE2M,
TBL2, AHCY, PLEKHH1, CLIC5, PTK2B, PPP2R1A, POLR1C, TEX2, ACOX1, BAG4, EIF6, DDX5, CAMKK2, TUBB, SMYD4, RPL30, NCOA7, PIK3C2A, CHLSN, RECQL4, BZW1, RPL4, ANLN, IGF2R, RPL18,
RPS13, DNAJA1, FASTKD1, DAP3, HNRNPC, SERPINB6, TAF2, RPS3A, EMG1, H1-6, PDPK1, SIK2, SEC24C, RAB11A, MATN4, RAG1, MRTFA, MAP4, GRPEL1, SNX19, SEPTIN7, ZSWIM8, USP10, TSR1, COG6,
TEX10, SCP2, SLMAP, BRWD1, ACTA1, MLLT3, EPB41L1, TEFM, RPL3, ARID4B, RPL18A, EXOSC10, POP4, COPS4, FARSB, PSMD2, PSMB7, RPS2, GNAI3, TPT1, NME2, MYO1E, ILF2, KYAT3, PKN2,
STAT1, NUP50, CAMK1D, COPS8, ZW10, RPS26, NPTX2, CCT8, ZBTB40, FSCN1, FAU, EPN1, H2BC12, ITGA4, PHF20, SCYL2, ACSL4, KLHDC3, TMEM131L, BZW2, ABCA9, ZCCHC8, PPA1, SEPTIN9, EEF1A2,
KRT78, HMGA1, PGAM5, SNRPD2

Link: http://www.ncbi.nlm.nih.gov/gene/31
